# axon choice point recognition

Organism: Gallus gallus
Source: Gene Ontology annotations
Aspect: biological process
Evidence codes: IBA biological aspect of ancestor

The recognition of molecules at a choice point by an axon growth cone; at a choice point the growth cone determines the direction of its future growth.

Genes annotated directly (1):
- GAP43 (growth associated protein 43): involved in, IBA

Further genes annotated to more specific terms (2):
ROBO3 ROBO1

Identifier: GO:0016198
Parent terms: is a neuron recognition; part of axon guidance
Child terms with annotated genes: axon midline choice point recognition (2)
